Lipid droplet metabolism
Rattus norvegicus, Wikipathways, Enrichment Map gene sets

Identifier: WP3901

Genes (20):
- Gpat2 (glycerol-3-phosphate acyltransferase 2, mitochondrial)
- Bscl2 (BSCL2 lipid droplet biogenesis associated, seipin)
- Dgat1 (diacylglycerol O-acyltransferase 1)
- Aup1 (AUP1, lipid droplet regulating VLDL assembly factor)
- Acsl3 (acyl-CoA synthetase long-chain family member 3)
- Gpd2 (glycerol-3-phosphate dehydrogenase 2)
- Acsl1 (acyl-CoA synthetase long-chain family member 1)
- Lpin3 (lipin 3)
- Agpat4 (1-acylglycerol-3-phosphate O-acyltransferase 4)
- Agpat1 (1-acylglycerol-3-phosphate O-acyltransferase 1)
- Dgat2 (diacylglycerol O-acyltransferase 2)
- Agpat2 (1-acylglycerol-3-phosphate O-acyltransferase 2)
- Plin2 (perilipin 2)
- Agpat3 (1-acylglycerol-3-phosphate O-acyltransferase 3)
- Lipa (lipase A, lysosomal acid type)
- Fitm2 (fat storage-inducing transmembrane protein 2)
- Agpat5 (1-acylglycerol-3-phosphate O-acyltransferase 5)
- Soat1 (sterol O-acyltransferase 1)
- Lpin1 (lipin 1)
- Pnpla2 (patatin like domain 2, triacylglycerol lipase)
